flap endonuclease activity
Dictyostelium discoideum, Gene Ontology annotations

Catalysis of the cleavage of a flap structure in DNA, but not other DNA structures; processes the ends of Okazaki fragments in lagging strand DNA synthesis.

Identifier: GO:0048256
Parent terms: is a DNA endonuclease activity; is a hydrolase activity, acting on ester bonds
Child terms with annotated genes: 5'-flap endonuclease activity (5)
Aspect: molecular function
Evidence codes: ISS sequence or structural similarity

Genes annotated directly (1):
- repG (flap structure specific endonuclease 1): enables, ISS

Further genes annotated to more specific terms (4):
mtmr15, exo1, DDB_G0281151, DDB_G0274777
